Organism: Rattus norvegicus
Source: TransmiR v3, ChIP-seq

Level 1: binding at a predicted promoter (6):
rno-mir-29b-3, rno-mir-6327, rno-mir-3593, rno-mir-29c-2, rno-mir-1249, rno-mir-129-2

Transcription factor: Npas4 (neuronal PAS domain protein 4)
